Organism: Xenopus tropicalis
Source: Alliance of Genome Resources disease annotations
Evidence codes: IEA electronic annotation

Associated genes (1):
- tfap2b (transcription factor AP-2 beta): implicated via orthology, IEA based on TFAP2B (Hsa), Tfap2b (Mmu)

Disease: Char syndrome
A patent ductus arteriosus with facial dysmorphism and abnormal fifth digits.
Identifier: DOID:0060563
Synonyms: CHAR; Patent Ductus Arteriosus With Facial Dysmorphism And Abnormal Fifth Digits
Parent terms: is a patent ductus arteriosus; is a syndrome; is a Multiple Abnormalities
